Organism: Mus musculus
Source: Mouse Genome Informatics, Mammalian Phenotype annotations of single-gene genotypes

Genes whose perturbation gives this phenotype (12):
- Abcc9 (ATP-binding cassette, sub-family C member 9): Abcc9<em1Nich>/Abcc9<em1Nich> PMID:30089727
- Adamts19 (ADAM metallopeptidase with thrombospondin type 1 motif 19): Adamts19<tm4b(EUCOMM)Wtsi>/Adamts19<tm4b(EUCOMM)Wtsi> PMID:31844321; Adamts19<tm4a(EUCOMM)Wtsi>/Adamts19<tm4a(EUCOMM)Wtsi> PMID:31844321
- Cplane1 (ciliogenesis and planar polarity effector 1): Cplane1<b2b012Clo>/Cplane1<b2b012Clo> PMID:25877302
- Ctsl (cathepsin L): Ctsl<tm1Cptr>/Ctsl<tm1Cptr> PMID:11972068
- Egfr (epidermal growth factor receptor): Egfr<wa2>/Egfr<wa2> PMID:10700187; Egfr<wa2>/Egfr<wa2> PMID:25997932
- Galnt1 (polypeptide N-acetylgalactosaminyltransferase 1): Galnt1<tm1.1Jxm>/Galnt1<tm1.1Jxm> PMID:25615642
- Hey2 (hairy/enhancer-of-split related with YRPW motif 2): Hey2<tm1Kkb>/Hey2<tm1Kkb> PMID:23288164
- Idua (iduronidase, alpha-L): Idua<tm1Efn>/Idua<tm1Efn> PMID:15979918
- Kcnj8 (potassium inwardly-rectifying channel, subfamily J, member 8): Kcnj8<em1Nich>/Kcnj8<+> PMID:30089727
- Mus81 (MUS81 structure-specific endonuclease subunit): Mus81<tm1Esse>/Mus81<tm1Esse> PMID:17293478
- Pcnt (pericentrin (kendrin)): Pcnt<Gt(RRU388)Byg>/Pcnt<Gt(RRU388)Byg> PMID:25220058
- Plce1 (phospholipase C, epsilon 1): Plce1<tm1Tkat>/Plce1<tm1Tkat> PMID:15743817

Phenotype: aortic valve regurgitation
the backward reflux of blood through the aortic valve, due to insufficiency caused by disease, aging or congenital malformation
Identifier: MP:0006047
Synonyms: aortic regurgitation; aortic semi-lunar valve regurgitation; aortic semilunar valve regurgitation; aortic valve insufficiency; left arterial valve regurgitation; left semi-lunar valve regurgitation
Parent terms: is a semilunar valve regurgitation
